neuronal ceroid lipofuscinosis
Homo sapiens, Alliance of Genome Resources disease annotations

A group of severe neurodegenerative diseases characterized by intracellular accumulation of autofluorescent wax-like lipid materials (CEROID; LIPOFUSCIN) in neurons. There are several subtypes based on mutations of the various genes, time of disease onset, and severity of the neurological defects such as progressive DEMENTIA; SEIZURES; and visual failure.

Identifier: DOID:14503
Synonyms: Batten Mayou Disease; Ceroid Storage Disease; hereditary ceroid lipofuscinosis; Kuf's disease; Kuf's disease autosomal recessive; Kuf's Diseases
Parent terms: is a Nervous System Heredodegenerative Disorders; is a lipid storage disease
Child terms with annotated genes: neuronal ceroid lipofuscinosis 15 (1); neuronal ceroid lipofuscinosis 4 (3); neuronal ceroid lipofuscinosis 1 (2); neuronal ceroid lipofuscinosis 7 (3); neuronal ceroid lipofuscinosis 8 (1); neuronal ceroid lipofuscinosis 8 northern epilepsy variant (1); neuronal ceroid lipofuscinosis 10 (1); neuronal ceroid lipofuscinosis 2 (1); neuronal ceroid lipofuscinosis 13 (1); neuronal ceroid lipofuscinosis 5 (1); neuronal ceroid lipofuscinosis 6A (1); neuronal ceroid lipofuscinosis 6B (1); neuronal ceroid lipofuscinosis 3 (5); neuronal ceroid lipofuscinosis 11 (1)
Evidence codes: IAGP association of genotype and phenotype; IDA direct assay; IEA electronic annotation

Associated genes (16):
- ATP13A2 (ATPase cation transporting 13A2): implicated via orthology, IEA based on YPK9 (Sce)
- ATP13A3 (ATPase 13A3): implicated via orthology, IEA based on YPK9 (Sce)
- ATP13A4 (ATPase 13A4): implicated via orthology, IEA based on YPK9 (Sce)
- ATP13A5 (ATPase 13A5): implicated via orthology, IEA based on YPK9 (Sce)
- CLN3 (CLN3 lysosomal/endosomal transmembrane protein, battenin): implicated via orthology, IEA based on cln-3.1 (Cel), cln-3.2 (Cel), cln-3.3 (Cel)
- CLN6 (CLN6 transmembrane ER protein): implicated, IAGP PMID:11791207; IAGP PMID:21549341
- CTSD (cathepsin D): implicated via orthology, IEA based on cathD (Dme)
- DNAJC5 (DnaJ heat shock protein family (Hsp40) member C5): implicated via orthology, IEA based on dnj-14 (Cel)
- DNAJC5B (DnaJ heat shock protein family (Hsp40) member C5 beta): implicated via orthology, IEA based on dnj-14 (Cel)
- DNAJC5G (DnaJ heat shock protein family (Hsp40) member C5 gamma): implicated via orthology, IEA based on dnj-14 (Cel)
- PPT1 (palmitoyl-protein thioesterase 1): implicated via orthology, IEA based on ppt-1 (Cel)
- PPT2 (palmitoyl-protein thioesterase 2): implicated via orthology, IEA based on Ppt2 (Mmu)
- SOD2 (superoxide dismutase 2): implicated, IDA PMID:12946273
- SPNS1 (SPNS lysolipid transporter 1, lysophospholipid): implicated via orthology, IEA based on spin (Dme)
- SPNS2 (SPNS lysolipid transporter 2, sphingosine-1-phosphate): implicated via orthology, IEA based on spin (Dme)
- SPNS3 (SPNS lysolipid transporter 3, sphingosine-1-phosphate (putative)): implicated via orthology, IEA based on spin (Dme)

Further genes annotated to more specific terms (11):
ACVRL1 SBDS CLN5 ACVR1 MFSD8 CLN8 CLCN3 CLCN6 CTSF GRN TPP1
